Organism: Rattus norvegicus
Source: miEAA, Published expressed tissue mature

microRNAs (276):
rno-let-7a-1-3p, rno-let-7a-5p, rno-let-7b, rno-let-7b-3p, rno-let-7c-5p, rno-let-7d, rno-let-7d-3p, rno-let-7e, rno-let-7f-5p, rno-let-7i, rno-miR-1-5p, rno-miR-100-5p, rno-miR-101a-3p, rno-miR-101b-3p, rno-miR-103-3p, rno-miR-106b-5p, rno-miR-107-3p, rno-miR-10a-5p, rno-miR-1188-3p, rno-miR-1224, rno-miR-124-3p, rno-miR-124-5p, rno-miR-1249, rno-miR-125a-3p, rno-miR-125a-5p,
rno-miR-125b-5p, rno-miR-126a-3p, rno-miR-126a-5p, rno-miR-127-3p, rno-miR-127-5p, rno-miR-128-3p, rno-miR-129-1-3p, rno-miR-129-2-3p, rno-miR-129-5p, rno-miR-130a-3p, rno-miR-132-3p, rno-miR-133b-3p, rno-miR-135a-5p, rno-miR-135b-5p, rno-miR-136-3p, rno-miR-136-5p, rno-miR-137-3p, rno-miR-137-5p, rno-miR-138-2-3p, rno-miR-138-5p, rno-miR-139-3p, rno-miR-139-5p, rno-miR-140-3p, rno-miR-140-5p, rno-miR-142-3p,
rno-miR-143-3p, rno-miR-145-5p, rno-miR-146a-5p, rno-miR-146b-5p, rno-miR-148b-3p, rno-miR-150-5p, rno-miR-151-5p, rno-miR-152-3p, rno-miR-153-3p, rno-miR-154-3p, rno-miR-154-5p, rno-miR-15b-5p, rno-miR-16-5p, rno-miR-17-5p, rno-miR-181a-1-3p, rno-miR-181a-5p, rno-miR-181b-5p, rno-miR-181c-5p, rno-miR-181d-5p, rno-miR-185-5p, rno-miR-186-5p, rno-miR-190a-5p, rno-miR-191a-3p, rno-miR-192-5p, rno-miR-193a-3p,
rno-miR-194-5p, rno-miR-1949, rno-miR-195-5p, rno-miR-199a-3p, rno-miR-19a-3p, rno-miR-19b-3p, rno-miR-204-5p, rno-miR-206-3p, rno-miR-20a-5p, rno-miR-20b-5p, rno-miR-21-5p, rno-miR-210-3p, rno-miR-212-3p, rno-miR-218a-5p, rno-miR-219a-2-3p, rno-miR-219a-5p, rno-miR-22-3p, rno-miR-22-5p, rno-miR-221-3p, rno-miR-221-5p, rno-miR-222-3p, rno-miR-223-3p, rno-miR-23a-3p, rno-miR-23b-3p, rno-miR-24-2-5p,
rno-miR-24-3p, rno-miR-25-3p, rno-miR-26a-5p, rno-miR-26b-5p, rno-miR-27a-3p, rno-miR-27b-3p, rno-miR-28-5p, rno-miR-290, rno-miR-296-5p, rno-miR-2985, rno-miR-299a-5p, rno-miR-29a-3p, rno-miR-29a-5p, rno-miR-29b-3p, rno-miR-29c-3p, rno-miR-29c-5p, rno-miR-300-3p, rno-miR-300-5p, rno-miR-301a-3p, rno-miR-3085, rno-miR-30a-3p, rno-miR-30a-5p, rno-miR-30b-5p, rno-miR-30c-2-3p, rno-miR-30c-5p,
rno-miR-30d-5p, rno-miR-30e-3p, rno-miR-30e-5p, rno-miR-31a-3p, rno-miR-31a-5p, rno-miR-320-3p, rno-miR-322-3p, rno-miR-322-5p, rno-miR-323-3p, rno-miR-324-3p, rno-miR-324-5p, rno-miR-325-3p, rno-miR-325-5p, rno-miR-326-3p, rno-miR-328a-3p, rno-miR-328a-5p, rno-miR-328b-3p, rno-miR-329-3p, rno-miR-33-5p, rno-miR-330-3p, rno-miR-331-3p, rno-miR-335, rno-miR-337-3p, rno-miR-337-5p, rno-miR-338-3p,
rno-miR-338-5p, rno-miR-340-3p, rno-miR-340-5p, rno-miR-341, rno-miR-342-3p, rno-miR-342-5p, rno-miR-344a-3p, rno-miR-344b-3p, rno-miR-344b-5p, rno-miR-345-5p, rno-miR-346, rno-miR-347, rno-miR-34a-5p, rno-miR-34b-5p, rno-miR-34c-5p, rno-miR-350, rno-miR-352, rno-miR-3544, rno-miR-3547, rno-miR-3549, rno-miR-3559-5p, rno-miR-3573-3p, rno-miR-3584-5p, rno-miR-3588, rno-miR-361-3p,
rno-miR-361-5p, rno-miR-362-3p, rno-miR-365-3p, rno-miR-369-3p, rno-miR-369-5p, rno-miR-370-3p, rno-miR-374-5p, rno-miR-376a-3p, rno-miR-376a-5p, rno-miR-376b-3p, rno-miR-376b-5p, rno-miR-376c-3p, rno-miR-377-3p, rno-miR-378a-3p, rno-miR-378a-5p, rno-miR-379-3p, rno-miR-379-5p, rno-miR-380-3p, rno-miR-381-3p, rno-miR-381-5p, rno-miR-382-3p, rno-miR-382-5p, rno-miR-383-5p, rno-miR-384-3p, rno-miR-384-5p,
rno-miR-409a-3p, rno-miR-409a-5p, rno-miR-410-3p, rno-miR-411-3p, rno-miR-411-5p, rno-miR-421-3p, rno-miR-423-5p, rno-miR-425-5p, rno-miR-431, rno-miR-433-3p, rno-miR-433-5p, rno-miR-434-3p, rno-miR-434-5p, rno-miR-448-5p, rno-miR-450a-5p, rno-miR-455-3p, rno-miR-466b-2-3p, rno-miR-466b-3p, rno-miR-466b-5p, rno-miR-483-3p, rno-miR-484, rno-miR-485-5p, rno-miR-487b-3p, rno-miR-488-3p, rno-miR-490-3p,
rno-miR-490-5p, rno-miR-494-3p, rno-miR-495, rno-miR-496-3p, rno-miR-497-5p, rno-miR-499-5p, rno-miR-500-3p, rno-miR-505-3p, rno-miR-505-5p, rno-miR-532-3p, rno-miR-532-5p, rno-miR-539-5p, rno-miR-541-5p, rno-miR-542-3p, rno-miR-542-5p, rno-miR-543-3p, rno-miR-543-5p, rno-miR-551b-3p, rno-miR-582-3p, rno-miR-582-5p, rno-miR-592, rno-miR-598-3p, rno-miR-652-3p, rno-miR-652-5p, rno-miR-664-2-5p,
rno-miR-664-3p, rno-miR-665, rno-miR-667-3p, rno-miR-672-5p, rno-miR-674-3p, rno-miR-674-5p, rno-miR-702-3p, rno-miR-758-3p, rno-miR-764-5p, rno-miR-770-3p, rno-miR-7a-1-3p, rno-miR-7a-2-3p, rno-miR-7a-5p, rno-miR-7b, rno-miR-872-5p, rno-miR-873-5p, rno-miR-874-3p, rno-miR-92a-3p, rno-miR-92b-3p, rno-miR-93-5p, rno-miR-98-5p, rno-miR-99a-3p, rno-miR-99a-5p, rno-miR-99b-5p, rno-miR-9a-3p,
rno-miR-9a-5p

microRNA set: Cerebrumhippocampus
